hsa04115 p53 signaling pathway
Homo sapiens, miEAA, miRWalk Pathways mature

microRNAs (203):
hsa-miR-515-3p, hsa-miR-16-5p, hsa-miR-18b-5p, hsa-miR-484, hsa-miR-320c, hsa-miR-151a-3p, hsa-miR-101-5p, hsa-miR-302d-3p, hsa-miR-877-3p, hsa-miR-20a-5p, hsa-miR-125b-5p, hsa-miR-106a-5p, hsa-miR-30b-5p, hsa-miR-639, hsa-miR-26b-5p, hsa-miR-16-1-3p, hsa-miR-196a-5p, hsa-miR-376a-3p, hsa-miR-320a-3p, hsa-miR-331-3p, hsa-miR-214-3p, hsa-miR-454-3p, hsa-miR-365a-3p, hsa-miR-99a-5p, hsa-miR-101-3p,
hsa-miR-133a-3p, hsa-miR-296-5p, hsa-miR-21-5p, hsa-miR-324-3p, hsa-miR-93-3p, hsa-miR-155-5p, hsa-miR-186-5p, hsa-miR-128-3p, hsa-miR-519b-3p, hsa-miR-29b-3p, hsa-miR-612, hsa-miR-215-5p, hsa-miR-372-3p, hsa-miR-520h, hsa-miR-150-5p, hsa-miR-146a-5p, hsa-miR-122-5p, hsa-miR-148a-3p, hsa-miR-125a-5p, hsa-miR-195-5p, hsa-miR-494-3p, hsa-miR-301a-3p, hsa-miR-425-5p, hsa-miR-942-5p, hsa-miR-181a-5p,
hsa-miR-138-5p, hsa-miR-375-3p, hsa-miR-520a-3p, hsa-miR-30d-5p, hsa-mir-106a, hsa-miR-608, hsa-miR-519d-3p, hsa-miR-137-3p, hsa-miR-183-5p, hsa-miR-185-5p, hsa-miR-15a-5p, hsa-miR-143-3p, hsa-miR-200b-3p, hsa-miR-338-3p, hsa-miR-132-3p, hsa-miR-98-5p, hsa-miR-93-5p, hsa-miR-657, hsa-miR-363-3p, hsa-miR-1260b, hsa-miR-455-3p, hsa-miR-483-3p, hsa-miR-744-5p, hsa-miR-142-3p, hsa-miR-206,
hsa-miR-345-5p, hsa-let-7c-5p, hsa-miR-342-3p, hsa-miR-485-5p, hsa-miR-34a-5p, hsa-miR-25-3p, hsa-miR-590-3p, hsa-miR-144-3p, hsa-miR-34b-5p, hsa-miR-615-3p, hsa-miR-1229-3p, hsa-miR-302c-3p, hsa-miR-296-3p, hsa-miR-15b-5p, hsa-miR-299-5p, hsa-let-7d-5p, hsa-miR-107, hsa-miR-374b-5p, hsa-miR-216a-5p, hsa-let-7e-5p, hsa-miR-20b-5p, hsa-miR-449a, hsa-miR-148b-3p, hsa-miR-335-5p, hsa-let-7f-2-3p,
hsa-let-7f-5p, hsa-mir-106b, hsa-miR-106b-5p, hsa-miR-27b-3p, hsa-miR-193a-5p, hsa-miR-3929, hsa-miR-103a-3p, hsa-miR-146b-5p, hsa-miR-19b-1-5p, hsa-miR-423-3p, hsa-miR-1-3p, hsa-miR-572, hsa-miR-504-5p, hsa-miR-374a-5p, hsa-miR-10b-5p, hsa-miR-23b-3p, hsa-miR-877-5p, hsa-miR-153-3p, hsa-miR-424-5p, hsa-miR-519e-3p, hsa-miR-32-5p, hsa-miR-24-3p, hsa-miR-203a-3p, hsa-miR-302b-3p, hsa-miR-145-5p,
hsa-miR-222-3p, hsa-miR-30c-5p, hsa-miR-505-5p, hsa-miR-27a-3p, hsa-miR-7-5p, hsa-miR-421, hsa-miR-18a-5p, hsa-miR-3144-3p, hsa-miR-149-5p, hsa-miR-200a-3p, hsa-miR-129-5p, hsa-miR-342-5p, hsa-miR-324-5p, hsa-miR-23a-3p, hsa-miR-221-3p, hsa-miR-449b-5p, hsa-miR-361-5p, hsa-miR-191-5p, hsa-miR-30a-5p, hsa-miR-96-5p, hsa-miR-1180-3p, hsa-miR-29c-3p, hsa-miR-192-5p, hsa-miR-17-5p, hsa-miR-34b-3p,
hsa-miR-141-3p, hsa-miR-885-5p, hsa-miR-1303, hsa-miR-298, hsa-miR-520b-3p, hsa-miR-204-5p, hsa-miR-1296-5p, hsa-miR-217-5p, hsa-miR-197-3p, hsa-miR-212-3p, hsa-miR-30a-3p, hsa-miR-19a-3p, hsa-miR-182-5p, hsa-miR-503-5p, hsa-miR-17-3p, hsa-miR-31-5p, hsa-miR-302a-3p, hsa-miR-34c-5p, hsa-miR-654-3p, hsa-miR-26a-5p, hsa-miR-28-5p, hsa-miR-205-5p, hsa-miR-519c-3p, hsa-miR-193b-3p, hsa-miR-124-3p,
hsa-miR-18a-3p, hsa-miR-423-5p, hsa-miR-126-3p, hsa-miR-200c-3p, hsa-miR-9-5p, hsa-miR-218-5p, hsa-miR-22-3p, hsa-miR-92a-3p, hsa-miR-605-5p, hsa-miR-940, hsa-let-7b, hsa-miR-208b-3p, hsa-let-7b-5p, hsa-let-7g-5p, hsa-miR-519a-3p, hsa-miR-380-5p, hsa-miR-663a, hsa-miR-378a-3p, hsa-miR-29a-3p, hsa-miR-340-5p, hsa-miR-100-5p, hsa-miR-181b-5p, hsa-miR-766-3p, hsa-miR-1285-3p, hsa-miR-208a-3p,
hsa-miR-19b-3p, hsa-let-7a-5p, hsa-miR-99b-5p
